Organism: Homo sapiens
Source: Harmonizome dataset GeneSigDB Published Gene Signatures
Set type: PubMedID
Association: gene-PubMedID associations by PubMedID of publication reporting gene signature
Measurement: association by data aggregation

Genes (45):
SDCCAG8 FDFT1 CCT3 ITGB5 GALE TCF19 NUP133 SFSWAP ZNF652 TNPO1 KCNA3 ADRA1D MBP HSP90AB1 RPN2 SSTR5 SRPX MUC5B IBSP RBM42 TMEM70 NUPR1 CD81 MTMR11 RAB27A
LDB3 EIF4A3 INPP5E H1-0 GFRA2 SEZ6L2 KMT2E HRG SLC25A4 CPEB4 FAM171A1 PRMT1 MGAT1 IFT88 MPI COA5 TUBA1A TOR1B RHBDL1 AMER2

Gene list: 15273739-Table3
Study: PMID:15273739
Link: http://genesigdb.org/genesigdb/signaturedetail.jsp?signatureId=15273739-Table3
